# 17088983-Table2a

Organism: Homo sapiens
Source: Harmonizome dataset GeneSigDB Published Gene Signatures
Set type: PubMedID
Association: gene-PubMedID associations by PubMedID of publication reporting gene signature
Measurement: association by data aggregation

Genes (12):
ATXN1, API5, IMMT, DDX1, NUDC, ANAPC13, ZC3H15, PTENP1, NHP2, RAN, CTAG1B, PDHB

Study: PMID:17088983
Link: http://genesigdb.org/genesigdb/signaturedetail.jsp?signatureId=17088983-Table2a
